GO term: perichromatin fibrils
Species: Bos taurus
Database: Gene Ontology annotations
Description: Structures of variable diameter visible in the nucleoplasm by electron microscopy, mainly observed near the border of condensed chromatin. The fibrils are enriched in RNA, and are believed to be sites of pre-mRNA splicing and polyadenylylation representing the in situ form of nascent transcripts.
Identifier: GO:0005726
Parent terms: is a cellular anatomical structure; part of nuclear chromosome; part of chromatin
Aspect: cellular component
Evidence codes: IEA electronic annotation; ISS sequence or structural similarity

Genes annotated directly (5):
- SMARCA4 (SWI/SNF related, matrix associated, actin dependent regulator of chromatin, subfamily a, member 4): located in, IEA
- NUFIP1 (nuclear FMR1 interacting protein 1): located in, IEA
- DHX9 (DExH-box helicase 9): located in, IEA; ISS
- CPSF6 (cleavage and polyadenylation specific factor 6): located in, IEA; ISS
- TRIM24 (tripartite motif containing 24): located in, IEA
